Gene list: PMC9538974-JCB 202111137 TableS3.xlsx-AD16 EX527 Up Genes GO BP-Unnamed 23
Species: Homo sapiens
Database: Enrichr library Rummagene signatures
Study: PMC9538974
Set type: gene sets mined from supplementary tables of open-access papers
Resource: https://rummagene.com/

Labelled up (12):
- PDGFRB (platelet derived growth factor receptor beta)
- TRPM4 (transient receptor potential cation channel subfamily M member 4)
- IRS2 (insulin receptor substrate 2)
- ACVR1 (activin A receptor type 1)
- SLC9A1 (solute carrier family 9 member A1)
- PPARA (peroxisome proliferator activated receptor alpha)
- PTPRK (protein tyrosine phosphatase receptor type K)
- MTOR (mechanistic target of rapamycin kinase)
- IRS1 (insulin receptor substrate 1)
- ADAM17 (ADAM metallopeptidase domain 17)
- CD9 (CD9 molecule)
- TGFBR1 (transforming growth factor beta receptor 1)
